microRNA set: SYF2
Species: Homo sapiens
Database: miEAA, miRTarBase mature

microRNAs (16):
hsa-let-7a-3p hsa-let-7b-3p hsa-let-7f-1-3p hsa-miR-1277-5p hsa-miR-16-5p hsa-miR-300 hsa-miR-320a-3p hsa-miR-376c-3p hsa-miR-381-3p hsa-miR-4666a-3p hsa-miR-520d-5p hsa-miR-524-5p hsa-miR-5692a hsa-miR-5692b hsa-miR-5692c hsa-miR-98-3p
